GeneRIF Biological Term Annotations
Organism: Homo sapiens
Source: Harmonizome
Statements describing functions of genes distilled from biomedical publications

matted: HRAS, TMEM79
spongiform: CYP2D6, MAP2, MAPT, MGRN1, MMP2, PRNP
trnase: ELAC1, ELAC2, WT1
mir2023p: GLI1, MIR202
ureaplasma: TLR2, TLR6, TLR9
pp6c: CDH1, PPP6C
t118: AKT1, ANTXR2
peg: ALB, CALB1, MSMB, UBA5
sds3: SINHCAF, SUDS3, USP17L9P
reticulated: GP6, NUP107, THPO
mir21a: MIR21, MIR93
choreoathetosis: NKX2-1, PRRT2
  Involuntary movements characterized by both athetosis (inability to sustain muscles in a fixed position) and chorea (widespread jerky arrhythmic movements). (Human Phenotype Ontology, HP_0001266)
otubain: OTUB1, OTUB2
microvesicular: BSG, ICAM1, SOD1
mir338: MIR152, MIR200B, MIR338, NRP1
danazol: CYP2J2, IL6
  A 17beta-hydroxy steroid that has formula C22H27NO2. (Chemical Entities of Biological Interest Ontology, CHEBI_4315)
squid: HSPA4L, OPN4
capzip: ABL1, RCSD1
socs7: CISH, LEP, PPARG, SOCS7, STAT3, STAT5A
  suppressor of cytokine signaling 7.  (NCBI Entrez Gene Database, 30837)
mr1: AKT1, MR1, MYL2, PNKD, PTK2
  major histocompatibility complex, class I-related.  (NCBI Entrez Gene Database, 3140)
chilblain: SAMHD1, TREX1
p273: MIR221, PUM1
adenitis: FCGR1A, IL1B, MEFV, NLRP3, NOD2, TNFRSF1A
mir519: CDKN1A, ELAVL1, MIR519A1, MIR519A2, MIR519B, MIR519C
brucei: AGO2, APOA1, APOL1, F2RL1, FXN, HPR
cystamine: BDNF, DNAJB2, TGM1, TGM2
  An organic disulfide obtgained by oxidative dimerisation of cysteamine. (Chemical Entities of Biological Interest Ontology, CHEBI_78757)
pappa2: IGFBP5, PAPPA, PAPPA2
  pappalysin 2. This gene encodes a member of the pappalysin family of metzincin metalloproteinases. The encoded protein cleaves insulin-like growth factor-binding protein 5 and is thought to be a local regulator of insulin-like growth factor (IGF) bioavailability. Alternative splicing results in multiple transcript variants. [provided by RefSeq, Jul 2010] (NCBI Entrez Gene Database, 60676)
p378: BMAL1, CDH13
hrdc: BLM, EXOSC10, WRN
mir374a: AXL, MIR374A, MIR548B, MYLK, SRCIN1
